# SIN3-TYPE COMPLEX

Organism: Homo sapiens
Source: Enrichr library COMPARTMENTS Curated 2025
Set type: proteins located in a subcellular compartment
Resource: https://compartments.jensenlab.org/Search

Genes (21):
SAP30, HDAC1, BRMS1L, SIN3A, SAP30L, ING3, SIN3B, RBBP7, SUDS3, ARID4B, SINHCAF, OGT, PHF12, SAP130, ARID4A, MORF4L1, TET1, RBBP4, ING1, CSNK2A2, HDAC2
